Gene list: Tyrosinemia type 1 ORPHA:882
Species: Homo sapiens
Database: Enrichr library Orphanet Augmented 2021
Set type: genes associated with a disease
Resource: http://www.orphadata.org/

Genes (101):
- EXOSC4 (exosome component 4)
- SERF2 (small EDRK-rich factor 2)
- OSGIN1 (oxidative stress induced growth inhibitor 1)
- NENF (neudesin neurotrophic factor)
- ASL (argininosuccinate lyase)
- NDUFA11 (NADH:ubiquinone oxidoreductase subunit A11)
- ABHD14B (abhydrolase domain containing 14B)
- MRPS24 (mitochondrial ribosomal protein S24)
- GSS (glutathione synthetase)
- POLDIP2 (DNA polymerase delta interacting protein 2)
- ADI1 (acireductone dioxygenase 1)
- GSTO1 (glutathione S-transferase omega 1)
- VKORC1 (vitamin K epoxide reductase complex subunit 1)
- SHMT1 (serine hydroxymethyltransferase 1)
- ZDHHC12 (zDHHC palmitoyltransferase 12)
- GMPPA (GDP-mannose pyrophosphorylase A)
- DECR2 (2,4-dienoyl-CoA reductase 2)
- TTC38 (tetratricopeptide repeat domain 38)
- SDHB (succinate dehydrogenase complex iron sulfur subunit B)
- COMT (catechol-O-methyltransferase)
- AKR7A2 (aldo-keto reductase family 7 member A2)
- EIF3I (eukaryotic translation initiation factor 3 subunit I)
- LACTB2 (lactamase beta 2)
- PCTP (phosphatidylcholine transfer protein)
- SWI5 (SWI5 homologous recombination repair protein)
- HSD17B10 (hydroxysteroid 17-beta dehydrogenase 10)
- OR7E38P (olfactory receptor family 7 subfamily E member 38 pseudogene)
- GALK1 (galactokinase 1)
- SIL1 (SIL1 nucleotide exchange factor)
- DHRS4 (dehydrogenase/reductase 4)
- PSMD8 (proteasome 26S subunit, non-ATPase 8)
- MRPS15 (mitochondrial ribosomal protein S15)
- HADHB (hydroxyacyl-CoA dehydrogenase trifunctional multienzyme complex subunit beta)
- YIF1B (Yip1 interacting factor homolog B, membrane trafficking protein)
- ATOX1 (antioxidant 1 copper chaperone)
- LMAN2 (lectin, mannose binding 2)
- ETFA (electron transfer flavoprotein subunit alpha)
- BCAP31 (B cell receptor associated protein 31)
- PDIA5 (protein disulfide isomerase family A member 5)
- SLC50A1 (solute carrier family 50 member 1)
- UROD (uroporphyrinogen decarboxylase)
- MTHFS (methenyltetrahydrofolate synthetase)
- TUBA1C (tubulin alpha 1c)
- C16orf95 (chromosome 16 open reading frame 95)
- DHRS4L2 (dehydrogenase/reductase 4 like 2)
- ACY1 (aminoacylase 1)
- POLR2L (RNA polymerase II, I and III subunit L)
- IFRD2 (interferon related developmental regulator 2)
- GRHPR (glyoxylate and hydroxypyruvate reductase)
- RABEPK (Rab9 effector protein with kelch motifs)
- GUSB (glucuronidase beta)
- PRDX6 (peroxiredoxin 6)
- POLR2E (RNA polymerase II, I and III subunit E)
- MRPL37 (mitochondrial ribosomal protein L37)
- LAMTOR2 (late endosomal/lysosomal adaptor, MAPK and MTOR activator 2)
- MRPL24 (mitochondrial ribosomal protein L24)
- GSTZ1 (glutathione S-transferase zeta 1)
- CD151 (CD151 molecule (Raph blood group))
- ECHS1 (enoyl-CoA hydratase, short chain 1)
- TST (thiosulfate sulfurtransferase)
- MTCH2 (mitochondrial carrier 2)
- FAH (fumarylacetoacetate hydrolase)
- PPIF (peptidylprolyl isomerase F)
- GLA (galactosidase alpha)
- MRPL2 (mitochondrial ribosomal protein L2)
- ACAT1 (acetyl-CoA acetyltransferase 1)
- HINT2 (histidine triad nucleotide binding protein 2)
- HPD (4-hydroxyphenylpyruvate dioxygenase)
- DAP3 (death associated protein 3)
- EIF4EBP1 (eukaryotic translation initiation factor 4E binding protein 1)
- ALG3 (ALG3 alpha-1,3- mannosyltransferase)
- MRPS12 (mitochondrial ribosomal protein S12)
- AP2S1 (adaptor related protein complex 2 subunit sigma 1)
- HYAL3 (hyaluronidase 3)
- PCK2 (phosphoenolpyruvate carboxykinase 2, mitochondrial)
- MRPL40 (mitochondrial ribosomal protein L40)
- HDDC3 (HD domain containing 3)
- TXN2 (thioredoxin 2)
- NOP10 (NOP10 ribonucleoprotein)
- SPR (sepiapterin reductase)
- PCCB (propionyl-CoA carboxylase subunit beta)
- DCXR (dicarbonyl and L-xylulose reductase)
- HMGCL (3-hydroxy-3-methylglutaryl-CoA lyase)
- DDT (D-dopachrome tautomerase)
- RNF181 (ring finger protein 181)
- TALDO1 (transaldolase 1)
- HADHA (hydroxyacyl-CoA dehydrogenase trifunctional multienzyme complex subunit alpha)
- LBP (lipopolysaccharide binding protein)
- BCKDK (branched chain keto acid dehydrogenase kinase)
- APRT (adenine phosphoribosyltransferase)
- CISD3 (CDGSH iron sulfur domain 3)
- SDSL (serine dehydratase like)
- ORAI3 (ORAI calcium release-activated calcium modulator 3)
- GLB1 (galactosidase beta 1)
- CERS2 (ceramide synthase 2)
- AK2 (adenylate kinase 2)
- GPN3 (GPN-loop GTPase 3)
- PSMB3 (proteasome 20S subunit beta 3)
- BLVRB (biliverdin reductase B)
- MRPS7 (mitochondrial ribosomal protein S7)
- NDUFAF3 (NADH:ubiquinone oxidoreductase complex assembly factor 3)
